Organism: Nakaseomyces glabratus CBS 138
Source: Gene Ontology annotations
Aspect: biological process
Evidence codes: IEA electronic annotation

Genes annotated directly: acts upstream of or within, IEA (4):
CAGL0G08470g CAGL0H02849g CAGL0J06424g RFA1

Further genes annotated to more specific terms (25):
CAGL0J08030g CAGL0G09801g CAGL0G06666g RPN10 CAGL0I02222g CAGL0D04466g CAGL0M11550g CAGL0L01749g CAGL0K01815g CAGL0D02596g CAGL0L11198g CAGL0G02211g CAGL0D01716g RAD50 CAGL0D04862g CAGL0K02431g CAGL0F04323g CAGL0J08008g CAGL0I05544g CAGL0K05731g CAGL0J06512g CAGL0I03410g CAGL0L07348g CAGL0L09471g CAGL0L03454g

GO term: mitotic DNA replication
Any nuclear DNA replication that is involved in a mitotic cell cycle.
Identifier: GO:1902969
Synonyms: DNA replication involved in S phase involved in mitotic cell cycle; DNA replication involved in S-phase involved in mitotic cell cycle; mitotic cell cycle DNA replication; mitotic nuclear cell cycle DNA replication
Parent terms: is a nuclear DNA replication; is a mitotic cell cycle process
Child terms with annotated genes: mitotic DNA replication initiation (11); mitotic DNA replication preinitiation complex assembly (1); DNA strand elongation involved in mitotic DNA replication (5); Okazaki fragment processing involved in mitotic DNA replication (3); removal of RNA primer involved in mitotic DNA replication (1); mitotic DNA replication maintenance of fidelity (8)
